defense response to fungus (GO:0050832)
Homo sapiens, miEAA, GO Annotations indirect mature

microRNAs (53):
- hsa-miR-6727-3p
- hsa-miR-29c-3p
- hsa-miR-4279
- hsa-miR-615-3p
- hsa-miR-98-5p
- hsa-miR-4252
- hsa-miR-96-5p
- hsa-miR-1204
- hsa-miR-93-5p
- hsa-miR-6778-3p
- hsa-miR-335-5p
- hsa-miR-5571-5p
- hsa-miR-423-5p
- hsa-miR-106b-3p
- hsa-miR-25-3p
- hsa-miR-501-5p
- hsa-miR-146a-5p
- hsa-miR-6747-3p
- hsa-miR-588
- hsa-miR-324-3p
- hsa-miR-23a-3p
- hsa-let-7b-5p
- hsa-miR-1229-3p
- hsa-miR-17-3p
- hsa-miR-1976
- hsa-miR-196a-5p
- hsa-miR-125b-5p
- hsa-miR-331-3p
- hsa-miR-4722-3p
- hsa-miR-644a
- hsa-miR-24-3p
- hsa-miR-4485-5p
- hsa-miR-1281
- hsa-miR-26b-5p
- hsa-miR-320a-3p
- hsa-miR-4679
- hsa-miR-23b-3p
- hsa-miR-146b-5p
- hsa-miR-769-3p
- hsa-miR-877-3p
- hsa-miR-296-3p
- hsa-miR-17-5p
- hsa-miR-4701-5p
- hsa-miR-342-5p
- hsa-miR-766-3p
- hsa-miR-218-5p
- hsa-miR-498-5p
- hsa-miR-132-5p
- hsa-miR-92a-3p
- hsa-miR-149-5p
- hsa-miR-10b-3p
- hsa-miR-29b-2-5p
- hsa-miR-484
